Organism: Homo sapiens
Source: MSigDB 2026.2.Hs, KEGG MEDICUS pathways

Members (6):
- ACTB (actin beta)
- ACTG1 (actin gamma 1)
- DAB2 (DAB adaptor protein 2)
- DLG1 (discs large MAGUK scaffold protein 1)
- GIPC1 (GIPC PDZ domain containing family member 1)
- MYO6 (myosin VI)

Gene list: KEGG_MEDICUS_REFERENCE_MYO6_MEDIATED_VESICLE_TRANSPORT
Pathway Definition from KEGG: Actin == MYO6 == Adaptor == Vesicle. MYO6-mediated vesicle transport. Pathway ID: N01852. Pathway type: Reference. Pathway class: nt06541 Cytoskeleton in neurons.
Exact source: N01852
